HES1 (hes family bHLH transcription factor 1)
Homo sapiens, ChEA3 tissue library, colon

Content: genes co-expressed with the factor in samples of this tissue

Co-expressed genes (300):
CYB5D2 STYXL1 SDR42E2 RBM14-RBM4 SPMIP6 EIF4BP9 HIGD2B AC037459.4 SUPT20HL2 RP11-541E12.1 RPL37AP1 TEC PMS2P2 ZNF324B DOLPP1 MTERF2 AC069368.3 U91328.2 HAPLN2 RP11-97C18.1 LNP1 SPMAP2L FMC1 RFESD ADRB2
SNAP47 TMEM60 CIMIP2B PROCA1 ZBED8L RP11-211N8.3 NLRP14 NKAPL RP11-729L2.2 RP11-211G3.2 RP11-195F19.5 RAP2CP1 HOXA2 C9orf43 RP1-313L4.4 ZNF235 AC009487.6 SHF ADHFE1 CMC4 RAB4B-EGLN2 CORO6 RP11-174O3.3 KMT5C BORCS6
CTD-2135J3.4 UBE2F-SCLY TMUB2 ABHD5 MROH8 ABHD17AP6 RP11-846F4.6 ETV2 RP11-209A2.1 STAG3L1 HNRNPA1P36 FAR2P3 CETN3 RP11-452D2.2 METTL1 WDR86 BEX4 POP4 COX14 FRG2C RP11-290H9.2 BCL7B IFT43 ZNF528 RUFY1
SUGP1 H2AC19 NUDT13 RIBC2 PEX39 CDKN2AIP RELL1 FDXACB1 MRPL55 TRADD KCTD7 ZBED8 AC006486.9 NDUFB1 VCPKMT MTHFR CCDC7 C5orf34 ABCF3 TOLLIP OSER1 ZSCAN16 ZNF595 PMS2P1 TTC33
NHEJ1 PHOSPHO2 ZNF248 DEMA1 PRR3 NGF C12orf57 FHL5 ELP6 C1orf50 TMEM216 TPTE2P5 ZKSCAN8P1 KANSL1L AD000671.6 ANAPC15 HPF1 ID3 ZNF821 C18ORF21 H4C15 LINC02693 GNPAT RILP AC004980.7
HNRNPKP4 RP11-51L5.7 LIN37 SLC25A41 MPV17L2 ZNF570 NTMT1 FOXO3B RIN2 EEF1AKMT1 H2BC20P ZFPM1 PAM16 ZNF586 RNF13 CTD-2006C1.13 C16orf86 COQ7 CPT2 STX8 MRPS28 NDUFS7 DNAAF19 WDR74 CCDC142
COPG1 SAP30 IL23A HELQ FHL3 ZBTB7C SH3BGR GORASP1 GATA6 SPIDR MAGIX CTD-3092A11.1 HOXA3 NUDT18 ZDHHC1 LIMS3 SYN3 COX7C APBA3 DPH1 CCDC71 ST20-MTHFS AVPI1 CTD-2554C21.1 CHUK
C2orf42 FAM76A KCNAB3 DNAAF2 UQCRQ H2BC7 NIF3L1 H2BC4 YPEL4 USP42 H4C8 WBP1 CASP6 ARTN UST CCAR1 ZNF775 NR2C1 TSSK6 PDHX PABPC5 MCRIP2 RP11-514O12.4 TIMM8A ATF1
RDH11 FLYWCH2 MKKS ZNF728 CITED4 MESP2 TUSC1 RASD1 C8orf82 NOL3 SGF29 YTHDF2 H4C3 CAAP1 GRHL2 EAPP ZNF707 H4C5 LIN7B C14orf119 PSTK QARS DENND6A RSRC2 BRME1
CPTP CCDC163 ZNF250 ADPRM H2BC6 B4GAT1 FXYD1 PRSS36 COX6B1 EXD3 ZNRD2 QRICH1 ZBTB16 RAB2A CTD-2410N18.5 TMC4 TOR2A TMEM100 CX3CL1 H3C8 SLU7 ALG5 ETFRF1 FANCF PNCK
MFSD8 NDUFA2 RP11-864I4.1 ATP6V0E2 OVOL2 CDADC1 AP4M1 C10orf95 IP6K2 C18orf32 TMEM8B C11orf71 TAF6L CBLC AC129778.2 SH2D6 OARD1 H2BC15 HS1BP3 PARP16 ZNF540 TRIM3 OGDH EXTL1 ATRAID
ABHD11 TMEM175 RP11-244H3.4 SEMA6C COX6C NSUN7 LURAP1L BIN3 NXPE4 GASK1A EMILIN3 GFRA2 CCR10 MAGOH PAOX MACROD1 NGEF DNPH1 CLHC1 RTKN UQCRH AC241585.1 C1orf52 SETD9 COL8A2
